Organism: Candida tropicalis MYA-3404
Source: Gene Ontology annotations
Aspect: molecular function
Evidence codes: IEA electronic annotation

Genes annotated directly (2):
- FRP1 (Frp1p): enables, IEA
- CTRG_03909 (uncharacterized protein): enables, IEA

GO term: ferric-chelate reductase activity
Catalysis of the reaction: 2 Fe3+-chelate + electron donor = 2 Fe2+-chelate + electron acceptor.
Identifier: GO:0000293
Synonyms: ferric chelate reductase activity; iron chelate reductase activity
Parent terms: is a ferric iron reductase activity
